Gene list: PMC9382745-13048 2022 1014 MOESM1 ESM.xlsx-up 3D Vs Adherent cells-Unnamed 14
Species: Homo sapiens
Database: Enrichr library Rummagene signatures
Study: PMC9382745
Set type: gene sets mined from supplementary tables of open-access papers
Resource: https://rummagene.com/

Labelled up (146):
- AACS (acetoacetyl-CoA synthetase)
- ABCC1 (ATP binding cassette subfamily C member 1 (ABCC1 blood group))
- ACACB (acetyl-CoA carboxylase beta)
- ACP6 (acid phosphatase 6, lysophosphatidic)
- AFG3L2 (AFG3 like matrix AAA peptidase subunit 2)
- AHNAK (AHNAK nucleoprotein)
- AKAP7 (A-kinase anchoring protein 7)
- AMMECR1L (AMMECR1 like)
- ANKS1B (ankyrin repeat and sterile alpha motif domain containing 1B)
- ARHGAP23 (Rho GTPase activating protein 23)
- ARHGAP6 (Rho GTPase activating protein 6)
- ARVCF (ARVCF delta catenin family member)
- ASL (argininosuccinate lyase)
- ATP13A1 (ATPase 13A1)
- ATP2B1 (ATPase plasma membrane Ca2+ transporting 1)
- BAZ1A (bromodomain adjacent to zinc finger domain 1A)
- BCL2L2 (BCL2 like 2)
- BCLAF1 (BCL2 associated transcription factor 1)
- BEND3 (BEN domain containing 3)
- BLTP3A (bridge-like lipid transfer protein family member 3A)
- BRAF (B-Raf proto-oncogene, serine/threonine kinase)
- BUD13 (BUD13 spliceosome associated protein)
- CALCOCO2 (calcium binding and coiled-coil domain 2)
- CARHSP1 (calcium regulated heat stable protein 1)
- CELF1 (CUGBP Elav-like family member 1)
- CHCHD10 (coiled-coil-helix-coiled-coil-helix domain containing 10)
- CNN3 (calponin 3)
- COPG1 (coat protein complex I subunit gamma 1)
- CPNE1 (copine 1)
- CPT1A (carnitine palmitoyltransferase 1A)
- CST3 (cystatin C)
- CTBP2 (C-terminal binding protein 2)
- CTNNA1 (catenin alpha 1)
- DBNL (drebrin like)
- DCAF17 (DDB1 and CUL4 associated factor 17)
- DDR1 (discoidin domain receptor tyrosine kinase 1)
- DEUP1 (deuterosome assembly protein 1)
- DHX30 (DExH-box helicase 30)
- DOCK10 (dedicator of cytokinesis 10)
- DUSP3 (dual specificity phosphatase 3)
- EIF1 (eukaryotic translation initiation factor 1)
- ERGIC1 (endoplasmic reticulum-golgi intermediate compartment 1)
- FAM107B (family with sequence similarity 107 member B)
- FANCD2 (FA complementation group D2)
- FBLIM1 (filamin binding LIM protein 1)
- FBLN1 (fibulin 1)
- FLNB (filamin B)
- FRMD3 (FERM domain containing 3)
- FSTL1 (follistatin like 1)
- FTO (FTO alpha-ketoglutarate dependent dioxygenase)
- GFPT1 (glutamine--fructose-6-phosphate transaminase 1)
- GLS (glutaminase)
- GNG5 (G protein subunit gamma 5)
- GNG5B (G protein subunit gamma 5B)
- GPD1L (glycerol-3-phosphate dehydrogenase 1 like)
- ICA1 (islet cell autoantigen 1)
- IGF2BP2 (insulin like growth factor 2 mRNA binding protein 2)
- INCENP (inner centromere protein)
- LARP4 (La ribonucleoprotein 4)
- LRRC61 (leucine rich repeat containing 61)
- MAP3K2 (mitogen-activated protein kinase kinase kinase 2)
- MAPDA (N6-Methyl-AMP deaminase)
- MAPKBP1 (mitogen-activated protein kinase binding protein 1)
- MCCC1 (methylcrotonyl-CoA carboxylase subunit 1)
- MFN2 (mitofusin 2)
- MRAP2 (melanocortin 2 receptor accessory protein 2)
- MRPL58 (mitochondrial ribosomal protein L58)
- MYO10 (myosin X)
- MYO1G (myosin IG)
- NAP1L1 (nucleosome assembly protein 1 like 1)
- NCAPH (non-SMC condensin I complex subunit H)
- NCOR2 (nuclear receptor corepressor 2)
- NEMF (nuclear export mediator factor)
- NES (nestin)
- NFIC (nuclear factor I C)
- NHSL1 (NHS like 1)
- NOMO1 (NODAL modulator 1)
- NOMO2 (NODAL modulator 2)
- NOMO3 (NODAL modulator 3)
- NUP188 (nucleoporin 188)
- OGFOD3 (2-oxoglutarate and iron dependent oxygenase domain containing 3)
- PATJ (PATJ crumbs cell polarity complex component)
- PAX5 (paired box 5)
- PCCA (propionyl-CoA carboxylase subunit alpha)
- PCNX1 (pecanex 1)
- PGS1 (phosphatidylglycerophosphate synthase 1)
- PHACTR1 (phosphatase and actin regulator 1)
- PHKG1 (phosphorylase kinase catalytic subunit gamma 1)
- PHTF1 (putative homeodomain transcription factor 1)
- PIP5K1C (phosphatidylinositol-4-phosphate 5-kinase type 1 gamma)
- PLEKHM2 (pleckstrin homology and RUN domain containing M2)
- PPP3CC (protein phosphatase 3 catalytic subunit gamma)
- PRDM5 (PR/SET domain 5)
- PRKCA (protein kinase C alpha)
- PRKCB (protein kinase C beta)
- PRRG1 (proline rich and Gla domain 1)
- PTGR1 (prostaglandin reductase 1)
- RABGGTA (Rab geranylgeranyltransferase subunit alpha)
- RABL2A (RAB, member of RAS oncogene family like 2A)
- RABL2B (RAB, member of RAS oncogene family like 2B)
- RALGPS2 (Ral GEF with PH domain and SH3 binding motif 2)
- RANBP17 (RAN binding protein 17)
- RBM27 (RNA binding motif protein 27)
- RBPJ (recombination signal binding protein for immunoglobulin kappa J region)
- RFX3 (regulatory factor X3)
- RNF10 (ring finger protein 10)
- RPL13A (ribosomal protein L13a)
- RRM2B (ribonucleotide reductase regulatory TP53 inducible subunit M2B)
- SANBR (SANT and BTB domain regulator of CSR)
- SDC2 (syndecan 2)
- SEC23A (SEC23 homolog A, COPII component)
- SEMA4G (semaphorin 4G)
- SERPINE2 (serpin family E member 2)
- SHPK (sedoheptulokinase)
- SIN3A (SIN3 transcription regulator family member A)
- SIRT6 (sirtuin 6)
- SLC20A2 (solute carrier family 20 member 2)
- SLC30A7 (solute carrier family 30 member 7)
- SLC39A6 (solute carrier family 39 member 6)
- SMURF2 (SMAD specific E3 ubiquitin protein ligase 2)
- SMYD3 (SET and MYND domain containing 3)
- SND1 (staphylococcal nuclease and tudor domain containing 1)
- SNX4 (sorting nexin 4)
- STON2 (stonin 2)
- TAF1D (TATA-box binding protein associated factor, RNA polymerase I subunit D)
- TAF4 (TATA-box binding protein associated factor 4)
- TECPR2 (tectonin beta-propeller repeat containing 2)
- TEP1 (telomerase associated protein 1)
- TFCP2 (transcription factor CP2)
- TGFBR3 (transforming growth factor beta receptor 3)
- TIAM2 (TIAM Rac1 associated GEF 2)
- TMEM230 (transmembrane protein 230)
- TMX4 (thioredoxin related transmembrane protein 4)
- TPM4 (tropomyosin 4)
- TRNAU1AP (tRNA selenocysteine 1 associated protein 1)
- UBE2F (ubiquitin conjugating enzyme E2 F (putative))
- UBQLN4 (ubiquilin 4)
- USHBP1 (USH1 protein network component harmonin binding protein 1)
- USP13 (ubiquitin specific peptidase 13)
- USP44 (ubiquitin specific peptidase 44)
- VPS13B (vacuolar protein sorting 13 homolog B)
- WARS2 (tryptophanyl tRNA synthetase 2, mitochondrial)
- WDR41 (WD repeat domain 41)
- YPEL2 (yippee like 2)
- ZBTB49 (zinc finger and BTB domain containing 49)
- ZC3H6 (zinc finger CCCH-type containing 6)
